Set: Progressive myoclonic epilepsy
Species: Homo sapiens
Database: Enrichr library Rare Diseases GeneRIF ARCHS4 Predictions
Set type: genes associated with a disease
Resource: https://www.ncbi.nlm.nih.gov/gene/about-generif

Genes (200):
ABCA2, ABCD1, ABHD12, ABR, ACADVL, ACAP3, ACO2, ACP2, ACP5, AGAP3, AGPAT3, AKT1S1, AMDHD2, ANAPC2, ANXA11, AP1B1, ARAP1, ARHGEF10L, ARHGEF11, ARHGEF2, ARL8A, ASPNAT, ATN1, ATP2A2, ATP2B2,
ATP6AP1, ATP6V0C, ATXN7L3, BCL2L2, BCL3, BTBD2, C1QA, C1QC, CALM3, CAMKK2, CAMTA2, CAPNS1, CD68, CD81, CDC42BPB, CEBPB, CENPB, CHMP4B, CIC, CLCN7, CLPTM1, CTDNEP1, CTSD, CTSZ, DAGLA,
DGKZ, DLG4, DNAJB2, DNAJC5, DNASE1L1, DPP7, DVL1, EHBP1L1, EHD1, EMILIN2, EPB41L3, ESRRA, FAIM2, FAM20C, FCGRT, FLOT1, GAA, GAK, GAS7, GDI1, GIT1, GM2A, GNAI2, GNB1, GNB2,
GRINA, GRN, GSK3A, HCN2, IFI30, IGSF8, INF2, INPPL1, IPO13, IQSEC1, ITPK1, KCNC3, KIAA0513, KIAA0930, KIF1C, KLC2, LAMP1, LYNX1, MAN2B1, MAP3K10, MAP4, MAP7D1, MAPK8IP3, MAPKAPK2, MAPRE3,
MEF2D, METRNL, MFN2, MGAT1, MGRN1, MINK1, MTSS2, MYO9B, NACC2, NAGLU, NAPA, NCDN, NCOR2, NCS1, NDRG2, NFE2L1, NFIX, NINJ1, NUCB1, OGDH, OGFR, PDE4A, PDE4DIP, PDXK, PI4K2A,
PI4KA, PIP5K1C, PKD1, PLD3, PLEKHM2, PLEKHO2, PNPLA6, PPARD, PPP1R12C, PPP1R9B, PPP3R1, PRKACA, PSAP, PTPA, PTPN23, RAB35, RAB5B, RAB5C, RAB7B, RALGDS, RAPGEF1, RNF187, RUSC2, RXRA, SBF1,
SBNO2, SCAF1, SCN1B, SDF4, SH3BP5L, SHISA4, SIRPA, SLC15A3, SPHK1, SPRYD3, SPTBN4, SQSTM1, SRC, STK40, SYNPO, TAOK2, TBC1D9B, TEF, TFE3, THRA, TICAM1, TLE5, TMBIM1, TMEM127, TMEM63B,
TNIP1, TOLLIP, TOM1, TOM1L2, TPCN1, TPPP, TRIP10, TTYH3, TYMP, UNC93B1, UPF1, USF2, VAC14, WBP2, WDR81, WDTC1, WI2-1896O14.1, ZBTB47, ZER1, ZFYVE28, ZMIZ2, ZNF358, ZNF710, ZNF865, ZSWIM8
